Organism: Arabidopsis thaliana
Source: Gene Ontology annotations
Aspect: molecular function
Evidence codes: IBA biological aspect of ancestor; IEA electronic annotation

Genes annotated directly (4):
- MAP2B (methionine aminopeptidase 2B): enables, IBA
- AT1G67420 (Zn-dependent exopeptidases superfamily protein): enables, IEA
- AT5G20660 (Zn-dependent exopeptidases superfamily protein): enables, IEA
- MAP2A (methionine aminopeptidase 2A): enables, IBA

Further genes annotated to more specific terms (18):
AMP1, APM1, APP1, AT1G09300, AT3G05350, AT4G17830, AT4G29490, AT4G30910, AT5G04710, AT5G19740, AT5G60160, LAP1, LAP2, MAP1A, MAP1B, MAP1C, MAP1D, SOL1

GO term: metalloexopeptidase activity
Catalysis of the hydrolysis of a peptide bond not more than three residues from the N- or C-terminus of a polypeptide chain by a mechanism in which water acts as a nucleophile, one or two metal ions hold the water molecule in place, and charged amino acid side chains are ligands for the metal ions.
Identifier: GO:0008235
Parent terms: is a metallopeptidase activity; is a exopeptidase activity
Child terms with annotated genes: metallocarboxypeptidase activity (3); metalloaminopeptidase activity (16); metallodipeptidase activity (1)
